Organism: Homo sapiens
Source: miEAA, miRWalk GO mature

microRNAs (10):
hsa-miR-1-3p hsa-miR-192-5p hsa-miR-92a-3p hsa-miR-221-3p hsa-miR-29b-3p hsa-miR-215-5p hsa-miR-124-3p hsa-miR-149-5p hsa-miR-335-5p hsa-miR-98-5p

microRNA set: GO0035869 ciliary transition zone
